Curated Gene Ontology annotations of one organism
Evidence codes: ISS sequence or structural similarity

mitochondrial electron transport, NADH to ubiquinone (biological process, GO:0006120)
- MT-ND2 (NADH-ubiquinone oxidoreductase chain 2): involved in, ISS

mitochondrial respiratory chain complex I assembly (biological process, GO:0032981)
- MT-ND2: involved in, ISS

mitochondrial inner membrane (cellular component, GO:0005743)
- MT-ND2: located in, ISS

NADH dehydrogenase (ubiquinone) activity (molecular function, GO:0008137)
- MT-ND2: enables, ISS

Organism: Paradoxurus hermaphroditus
